nucleosomal DNA binding
Sus scrofa, Gene Ontology annotations

Binding to the DNA portion of a nucleosome.

Identifier: GO:0031492
Parent terms: is a chromatin DNA binding; is a nucleosome binding
Aspect: molecular function
Evidence codes: IBA biological aspect of ancestor; IEA electronic annotation; ISS sequence or structural similarity

Genes annotated directly (4):
- H1-0 (H1.0 linker histone): enables, IBA
- H1-6 (H1.6 linker histone, cluster member): enables, IBA
- H1-7 (H1.7 linker histone): enables, IBA
- H1-8 (H1.8 linker histone): enables, ISS; IBA

Genes annotated directly: enables, IEA (11):
HMGN4 HMGN3 HMGN2 RCC1 H2AZ1 HMGN1 HMGA2 A0A287AM16 A0A8W4FHB9 H3-3A A0A287A617
